# Recurrent urinary tract infection

Organism: Homo sapiens
Source: DisGeNET, all sources
Class: Disease or Syndrome

Score 0.1 to 0.3 (98):
AGXT APRT ARL3 ATP5F1D ATP7A ATRX BCR BRCA1 BRCA2 BTK CHRM3 CRKL ELN ERCC4 EXT1 FANCA FANCC FANCD2 FANCE FANCB FANCF FANCG FOXG1 FOXC2 GTF2I
MNX1 HOXA13 HSPA9 CFI IL2RB ISL1 LIMK1 MC2R CIITA MSN NBN PNP PKD2 MAPK1 RAD51 RAD51C RFC2 RFX5 RFXAP SLC3A1 STAR TLR4 TNXB TRPS1 UMOD
CLIP2 WFS1 XRCC2 USP7 RFXANK TP63 BAZ1B GRHPR GTF2IRD1 LRIG2 TRAIP MAD2L2 FBLN5 TXNRD2 CLDN16 TRAF3IP2 POLR3A SLC7A9 ADNP NNT IL17RA TBL2 FLVCR1 UBE2T EFEMP2
MLXIPL BNC2 SAMD9 PHIP FANCL RFWD3 FANCI ALG1 MRAP FANCM HPSE2 CLEC7A THOC6 PALB2 BRIP1 SLX4 IL17RC IL17F SLC46A1 CLDN19 EBF3 KCTD1 CISD2

Score below 0.1, mostly text-mined (139):
AMBP, LCN2, IL6, VUR, CYLD, TNMD, MFT2, ABO, CAMP, ACE, MBL2, CCL18, SLC5A2, TGFB1, VEGFA, CUL9, CD248, CRP, EMP1, F5, CXCL8, CXCR1, NR3C2, CCL2, TLR5,
TNF, VDR, ST11, ATG16L1, HAMP, ADM, AGTR1, ALS3, KLK3, BAG1, CD14, CD36, CSF1R, CTBS, DEFB4A, DHFR, DNAH5, DPP4, EGF, FIM1, GLI2, HIF1A, HLA-A, HLA-DRB1, HMX1,
HSPA1B, HSPD1, ICAM1, IL1B, CXCR2, IL10, IL17A, INSRR, KCNMA1, LBR, LTA, CD46, MEFV, MMP1, MMP7, MMP12, MPL, MPO, MT-CO1, MT-CO2, MUC7, NHS, OXA1L, PCBD1, PLAG1,
POMC, POU3F1, PRF1, PROS1, PTH, PTGS1, PTGS2, PTX3, RARB, REN, RNASE1, SAFB, SCT, CCL5, CXCL12, SELPLG, SFTPD, SOD1, SPI1, TAFAZZIN, TLR2, TOP2A, UPK1B, VIM, TBX18,
PCYT1B, NPEPPS, RTN3, SLC9A6, IGF2BP1, RRH, IL24, NT5C2, LARS2, CABIN1, LY96, SUMF2, HAVCR1, DNAI1, PSAT1, IL22, MBL3P, HSPA14, LARS1, TREM1, PRPF40A, NLRC4, HM13, RNASE7, SFXN1,
RBM45, LYPD4, IMMP1L, COPD, DNAAF3, DEFA1A3, SFTPA1, CCR2, SFTPA2, VIM2P, AFA1, DEFB4B, MYMX, MTCO2P12

UMLS: C0262655
